Organism: Homo sapiens
Source: CellMarker 2.0
Tissue: Undefined
Condition: Head And Neck Squamous Cell Carcinoma

Marker genes (4):
- POU5F1 (POU class 5 homeobox 1): reported as OCT4; review (PMID 33243986)
- SLC22A3 (solute carrier family 22 member 3): reported as OCT3; review (PMID 33243986)
- SOX2 (SRY-box transcription factor 2): review (PMID 33243986)
- NANOG (Nanog homeobox): review (PMID 33243986)

Cell type: Stem cell, Undefined, Head And Neck Squamous Cell Carcinoma
Cell Ontology: CL:0000034
Papers: Head and neck squamous cell carcinoma. Nature reviews. Disease primers 2020 (PMID 33243986)
